French Type Sialuria
Homo sapiens, Rat Genome Database disease ontology annotations

Identifier: DOID:9001727
Parent terms: is a sialuria
Evidence codes: IAGP association of genotype and phenotype

Genes annotated directly (1):
- GNE (glucosamine (UDP-N-acetyl)-2-epimerase/N-acetylmannosamine kinase): IAGP from ClinVar PMID:11528398; IAGP from ClinVar PMID:12497639; IAGP from ClinVar PMID:24027297; 3 more
